Gene list: 16818684-Table2c
Species: Homo sapiens
Database: Harmonizome dataset GeneSigDB Published Gene Signatures
Study: PMID:16818684
Link: http://genesigdb.org/genesigdb/signaturedetail.jsp?signatureId=16818684-Table2c
Set type: PubMedID
Association: gene-PubMedID associations by PubMedID of publication reporting gene signature
Measurement: association by data aggregation

Genes (148):
ABCB8, ADNP, AHCYL2, AMMECR1, AMPD3, ANKRD17, APOH, ARHGEF1, ARPC2, ATP5F1E, BACH2, BAZ2B, BCAS3, CBL, CCL20, CD320, CDCA2, CDIP1, CDK1, CDKN1B, CENPC, CFAP68, CHUK, CLIP3, CORO2A,
COX6C, CREB1, CREB3L2, CREB3L4, CREBZF, CSTPP1, CTCFL, CXCR4, CYP3A7, CYP4F11, DCAF15, DNAJA3, DUSP14, E2F3, ELP1, EPC1, ESCO1, FBXO5, FCHO1, FOXA1, FSCN3, FXN, FYN, GLCCI1, GMPR2,
GNPAT, GSTZ1, HGF, IL13RA1, INPP4A, IPO4, KAT8, KDM2B, KHDC4, KLHL27, KLHL9, KRT80, KYNU, LGALS2, LHFPL6, LRRN4, LUC7L2, MARVELD2, MLLT10, MORF4L2, MRPL19, MRPS31, MTARC1, MTHFR, MTMR9,
NDUFB9, NDUFS6, NDUFV2, NEIL3, NEMP1, OTULIN, PABPN1, PATJ, PEG10, PGD, PIM1, POLE4, POLR1D, PPP1R15B, PPP1R3F, PPT2, PTPN3, PTPRN, RAD1, RASSF5, RBPMS, RHBDF1, RHOBTB1, RHOH, RIMS4,
RNF138, SCN2B, SEC13, SEC22A, SETD2, SFXN2, SH3BGRL, SKAP1, SLC25A5, SLC6A15, SLC7A2, SLC8A2, SLC9A6, SLCO4A1, SMAP2, SMARCA4, SNAP47, SNAPC5, SNRPB, SPIDR, SRSF11, STAT5B, STX16, SUCLG2, SYNE4,
TAF11, TAMM41, TENT2, TGFA, TMEM63A, TPD52, TTC17, TTPAL, UBAC2, UBE2H, UCHL5, UNKL, URB1-DT, VPS72, WDR1, WDR26, ZDHHC16, ZMYM3, ZNF253, ZNF277, ZNF337, ZNF638, ZNF85
